Gene set: REACTOME_GLYCOSAMINOGLYCAN_PROTEIN_LINKAGE_REGION_BIOSYNTHESIS
Species: Mus musculus
Database: MSigDB 2026.2.Mm, Reactome pathways
Description: Glycosaminoglycan-protein linkage region biosynthesis
Exact source: R-MMU-1971475

Members (27):
- Sdc2 (syndecan 2)
- Gpc2 (glypican 2 cerebroglycan)
- B3galt6 (UDP-Gal:betaGal beta 1,3-galactosyltransferase, polypeptide 6)
- B3gat1 (beta-1,3-glucuronyltransferase 1)
- Bgn (biglycan)
- Gpc3 (glypican 3)
- Cspg5 (chondroitin sulfate proteoglycan 5)
- B3gat2 (beta-1,3-glucuronyltransferase 2)
- Vcan (versican)
- Gpc4 (glypican 4)
- Gpc1 (glypican 1)
- Pxylp1 (2-phosphoxylose phosphatase 1)
- B4galt7 (beta-1,4-galactosyltransferase 7)
- Xylt2 (xylosyltransferase II)
- Fam20b (FAM20B, glycosaminoglycan xylosylkinase)
- Uxs1 (UDP-glucuronate decarboxylase 1)
- Bcan (brevican)
- Dcn (decorin)
- Gpc5 (glypican 5)
- Sdc1 (syndecan 1)
- Cspg4 (chondroitin sulfate proteoglycan 4)
- B3gat3 (beta-1,3-glucuronyltransferase 3)
- Agrn (agrin)
- Sdc3 (syndecan 3)
- Xylt1 (xylosyltransferase 1)
- Sdc4 (syndecan 4)
- Gpc6 (glypican 6)
